Gene list: TG(20:1(11Z)/20:3(5Z,8Z,11Z)/18:3(6Z,9Z,12Z))
Species: Homo sapiens
Database: Harmonizome dataset HMDB Metabolites of Enzymes
Link: http://www.hmdb.ca/metabolites/HMDB50533
Set type: metabolite
Association: protein-metabolite associations by manual literature curation
Measurement: association by literature curation

Genes (34):
CES1, APOC3, APOA4, LIPF, LIPG, CEL, APOA1, LIPC, MOGAT2, LIPA, PNLIPRP1, CPT1B, PNPLA4, APOE, MOGAT1, CPT2, LPL, P4HB, PNPLA3, MGLL, LIPE, DGAT1, CPT1A, SLC27A1, PLB1,
APOA5, CD36, CETP, MTTP, MOGAT3, PNLIPRP2, DGAT2, PNLIP, APOB
